Organism: Homo sapiens
Source: miEAA, miRTarBase mature

microRNAs (4):
- hsa-miR-21-5p
- hsa-miR-335-5p
- hsa-let-7a-5p
- hsa-miR-199a-5p

microRNA set: CCR7
